Gene list: ubiquinone metabolic process (GO:0006743)
Species: Drosophila melanogaster
Database: FlyEnrichr library GO Biological Process 2018
Set type: genes annotated to a Gene Ontology biological process

Genes (9):
CG9410, Coq2, Coq4, Coq5, Coq6, Coq7, Coq8, Coq9, dare
